Compound: CBMicro_005197
Species: Homo sapiens
Database: DSigDB
Evidence: kinase inhibitor profiling, Roche panel

Targets (2):
- CLK4 (CDC like kinase 4): Ki 7.94328 nM
- MET (MET proto-oncogene, receptor tyrosine kinase): Ki 7.94328 nM
